cellular response to epidermal growth factor stimulus (GO:0071364)
Rattus norvegicus, miEAA, GO Annotations indirect mature

microRNAs (11):
rno-miR-18a-5p, rno-miR-30a-5p, rno-miR-212-3p, rno-miR-200b-5p, rno-miR-200c-5p, rno-miR-200a-5p, rno-miR-335, rno-miR-101a-3p, rno-let-7a-5p, rno-miR-29b-3p, rno-miR-132-3p
